# congenital nonspherocytic hemolytic anemia 10

Organism: Xenopus tropicalis
Source: Alliance of Genome Resources disease annotations
Evidence codes: IEA electronic annotation

A congenital nonspherocytic hemolytic anemia that has material basis in homozygous or compound heterozygous mutation in the GSR gene on chromosome 8p21.

Associated genes (1):
- gsr (glutathione reductase): implicated via orthology, IEA based on GSR (Hsa)

Identifier: DOID:0051009
Synonyms: CNSHA10; Hemolytic Anemia due to Deficiency of Glutathione Reductase, in Red Cells; Hemolytic Anemia due to Glutathione Reductase Deficiency
Parent terms: is a congenital nonspherocytic hemolytic anemia
